Organism: Nakaseomyces glabratus CBS 138
Source: Gene Ontology annotations
Aspect: cellular component
Evidence codes: IEA electronic annotation

Genes annotated directly (1):
- CAGL0E06182g: part of, IEA

GO term: MIS12/MIND type complex
A multiprotein kinetochore subcomplex that binds to centromeric chromatin and forms part of the outer kinetochore. It helps to recruit outer kinetochore subunits that will bind to microtubules. In humans, it consists of MIS12, DSN1, NSL1 and PMF1.
Identifier: GO:0000444
Synonyms: MIND complex
Parent terms: is a outer kinetochore
